Organism: Homo sapiens
Source: Harmonizome dataset HMDB Metabolites of Enzymes
Set type: metabolite
Association: protein-metabolite associations by manual literature curation
Measurement: association by literature curation

Genes (34):
APOA1 APOA4 APOA5 APOB APOC3 APOE CD36 CEL CES1 CETP CPT1A CPT1B CPT2 DGAT1 DGAT2 LIPA LIPC LIPE LIPF LIPG LPL MGLL MOGAT1 MOGAT2 MOGAT3
MTTP P4HB PLB1 PNLIP PNLIPRP1 PNLIPRP2 PNPLA3 PNPLA4 SLC27A1

Set: TG(20:0/20:2n6/20:2n6)
Link: http://www.hmdb.ca/metabolites/HMDB45932
